Adipocytes, Adipose
Homo sapiens, singleCellBase

Subtypes: Adipose-derived mesenchymal stem cells
Papers: Single-cell RNA-seq of cultured Human adipose-derived mesenchymal stem cells
Tissue: Adipose

Markers, PMID 30806636 (6):
- THY1 (Thy-1 cell surface antigen)
- NT5E (5'-nucleotidase ecto)
- CD59 (CD59 molecule (CD59 blood group))
- CD44 (CD44 molecule (IN blood group))
- ITGB1 (integrin subunit beta 1)
- ENG (endoglin)
